CHD1 (chromodomain helicase DNA binding protein 1)
Homo sapiens, ChIP-Atlas target genes

Method: ChIP-seq peaks within 1 kb of the transcription start site, averaged over public experiments; at most 1,000 genes are listed

Genes ranked by mean peak score (1000):
PRCC, SELENOT, SLC35E2A, SLC35E2B, POR, MTRNR2L8, FOS, MTRNR2L2, CDCA7L, IQCH, AAGAB, CNOT6, PARK7, SETD2, CNOT4, ZNF219, H4C11, AKIRIN1, CENPN, POLG, NOL8, CENPP, INO80D, PAXIP1, C21orf91,
ULK4, RGPD2, RGPD1, YY1AP1, DAP3, UROS, BCCIP, TIGD5, EEF1D, HDAC2, DNMT1, RPN2, MROH8, TARDBP, MYO9B, HAUS8, ATG101, PTDSS1, MTERF3, MED26, PIK3R3, SOD2, ZC3H7B, RANGAP1, DOHH,
SNAP29, PI4KA, FBXO33, TCP11L2, KCNAB2, RHBDD3, EWSR1, MRPS18B, FLCN, H4C12, MARK2, PRKDC, MCM4, PSIP1, UIMC1, NOCT, ANKRD13A, EED, MYL12B, ATF4, FRAT1, LUC7L2, H4C5, PPIB, ZMYND11,
PRDX2, MYL12A, GPR108, PFDN4, CENPE, FRAT2, PKNOX1, EEF1A1, HYAL2, FMC1-LUC7L2, FMC1, TAF15, CDON, PNN, KDELR1, PRMT1, PRKCI, SS18, S100A13, CHTOP, UFD1, CDC45, H2BC18, H1-2, CDC25C,
PCBP2, EIF4A1, BCL6, UBE2B, CDKL3, SELENOW, FAM53C, FAM227A, CBY1, FKBP3, DPP9, HEXIM2, TMEM260, HSP90AB1, ZNF639, DGAT2, PHRF1, UQCRC2, USP15, H3C13, SRI, LRPPRC, CDIPT, TADA3, ARPC4-TTLL3,
ARPC4, FBXW4, RPL22, GNB2, PTOV1, EIF3B, H2BC21, H2AC20, H1-4, NDUFB1, CPSF2, GMNN, UQCRQ, GDF9, RAB28, AKT1S1, CD164, SLTM, UFSP2, WRAP53, TP53, H3-3B, FUS, MAT2A, EPC1,
PPP5D1P, CALM3, H4C15, H4C14, RNASEK, TACC1, COMMD6, ALDH4A1, NDST2, ASAH1, TBC1D17, CSNK2A1, WASF2, BRAT1, PPP1R13L, POLR1G, RPL19, H2BC5, MIA2, STK35, OGA, BAG2, RPL11, PABPC4, OXR1,
ZNF335, PEX39, ARL6IP6, RITA1, DDX54, BZW2, ANKMY2, UCHL3, RPS29, UTP18, MBTD1, PRDM10, PMVK, WASL, PSMD3, TJP2, ATF7-NPFF, ATF7, TSPAN4, POLR2L, CHMP3, EBF1, PRPF40A, NR6A1, MBLAC1,
TRA2B, GTF2A1, ASH1L, MRPS24, H2AC21, CELSR3, UBAP2L, LTAP1, SMC3, TSLIG1, RBBP4, AFF1, H4C3, INTS2, PTCD2, MRPS27, RPL13A, PTCD3, POLR1A, RALY, UQCRH, LRRC41, H3C2, RSRP1, ZDHHC5,
PDXDC1, RCC1, ZNF300, RPL41, H4C4, FAM110A, ZBTB4, TMSB10, RPLP1, RPL35, ARPC5L, MRPS11, MRPL46, DOT1L, POLR2A, CCT5, UBE2L3, H2BC4, H2AC6, RPS15A, DUT, KCMF1, TNRC6B, ANP32E, SRSF3,
DDX5, MORF4L1, NDFIP1, CACNA1F, FRMD6, EIF4A2, RMND5A, SYVN1, PIP4K2B, H2BC15, H2AC15, HEXIM1, SRXN1, RNF103-CHMP3, HHIPL1, CCDC85C, ZFAND3, PKIA, ATG16L2, ID1, RBBP6, SPATA17, GPATCH2, GALNT10, TPBG,
ATPSCKMT, SLC3A2, MIA3, IFT52, TRA2A, TRAF7, RAVER1, RAB11B, MTCH1, LYRM1, DCUN1D3, H1-3, AMD1, BCLAF1, PRCP, H3C15, H3C14, BRD2, UPF1, WTAP, PRR3, GNL1, COPS5, MCM5, ATG2A,
SERBP1, EIF4G2, KDM3B, NSD3, BZW1, CEBPB, H4C8, MOCS3, H3-3A, DPM1, MTMR14, H2BC11, H2AC11, RPS20, TBX3, CFAP77, MGRN1, PRR19, PAFAH1B3, HNRNPU, LIN54, COPZ1, DAZAP2, OAZ1, NFYC,
TST, MPST, DDIAS, INAVA, CUL2, SIRT4, HNRNPA3, ZDHHC2, ZC3H10, HNRNPC, PPP2CA, HDAC1, TRAPPC3, MAP7D1, MCL1, SETD5, CSDE1, PRMT2, SREK1IP1, CWC27, NFKBIZ, ZNHIT2, RPL12, LRSAM1, RPLP0,
ZC3H6, NIPBL, H4C6, GDI2, ZFP91, LPXN, RPL28, ATP6V0C, HMGA1, H4C9, SRSF1, H4C1, H3C1, H2BC8, H2AC8, LRCH4, FBXO24, SLBP, HMGB2, ATP8A1, DUSP1, H2BC12, H2AC12, H2BC12L, MTRNR2L9,
PRKAG2, TOP2B, VCL, WDR26, UBE2J1, MLST8, SRCAP, LOC730183, RMND5B, PPFIA3, C19orf73, HECTD1, NASP, SRSF7, LANCL2, HNRNPUL1, PYGO2, LOC101928120, H3C10, STRIP2, EIF1, H2BC17, H2AC17, EEF2, AURKAIP1,
RPS3, H2AC19, H2AC18, PABPC1, PCNT, C21orf58, PTPA, CRAT, BTG1, ZNFX1, ABHD16A, EGR1, FCHSD2, TUBB, SIGMAR1, RPS12, RPL18A, PDIK1L, PSMD14, LSM14A, ISG15, DDX19B, AARS1, TUBA1B, MDM2,
POLR1B, LSG1, CSNK1A1, SYNCRIP, PIF1, MIB2, TP53RK, DNAJB4, ZBTB37, OARD1, ZNF143, RPL13, RPS3A, FHIP2A, DIAPH1, H1-5, PSMA7, MTREX, DHX29, FKBP5, PCIF1, FGF2, UBC, PPIA, ATAD2B,
FUBP1, C19orf48P, FTH1, TAF1D, BKGD, ATP5F1B, RBM8A, H2AZ1, GTF3C6, SYF2, GET3, RPL3, RPL21, SMARCAL1, ANKRD12, PSPC1, MAP3K20, NSMAF, USP25, SS18L1, NFYA, ASF1A, MAP2K4, SRSF10, TMEM131,
MIF, FNBP4, KLF6, MBNL1, LMNA, TMSB4X, CNOT10, SRSF2, MFSD11, SASH1, SCAND1, PPM1L, NR2F2, PHF8, ITGB1, H2AC16, DDX17, SRSF6, H3C6, CCNT2, PTP4A1, FHL2, MARCHF7, FANCI, USP11,
MEPCE, MAML1, KAT7, RPS2, LSR, RPS27, MATR3, CLIC4, SLC38A2, CTNNB1, TTLL7, PTP4A2, LATS1, DRC8, PPM1B, MYL6, ZNF207, CDV3, CSTB, TCF4, RPL15, GABPB2, SLC25A25, NAIF1, HSPB1,
RBM5, KCTD2, ATP5PD, PNRC2, PPP1R15A, DCAF8, MTDH, HMGB1, DCUN1D1, H3C4, GADD45B, ANKRD17, PRRC2A, CYTH2, TCF12, RPS23, ATP6AP1L, ZFAND5, GADD45A, LAMC1, IRF2BP2, ACTR3C, H2AX, UBTF, TNPO1,
HNRNPH1, TNPO3, WDR37, VEGFA, PBLD, HNRNPH3, IER5, RPL22L1, CRKL, EIF2S2, HDLBP, TPM4, CALM2, SOCS6, FBXO30, TANK, SLC25A3, MMADHC, H3C11, CCNL1, PPP1CB, SUPT5H, RNF146, PAK2, JMJD1C,
ETS1, ZWILCH, RPL4, RPL10A, RRAS2, KANSL2, RPSA, MED13, ZCWPW1, SUCO, SLC20A1, RTN4, SCYL1, KDM2A, SEPTIN2, RPL37A, PPP4R3B, PHLDB2, PHC2, LRRC61, CUL1, CEBPD, RBM22, EGLN1, ITPRIP,
MKLN1, BICRAL, CIRBP, WEE1, DCP1B, COQ10B, CCN1, DCBLD2, DBP, POLR2M, ATP2A2, PLEKHG5, CAPZA2, JUND, RPL10, CITED2, ACTB, CREM, SRPK2, FSTL1, DYNLT1, RCC2, ACAT2, USP54, APTX,
STXBP5, GALNT2, CSKMT, C11orf98, ZNF253, FOSL1, DDX39B, TSC22D1, HMGA2, PRRT1, PPT2, SOCS5, MSL2, MRPL51, ZFP14, SFPQ, RMI1, PPP2R5C, HNRNPK, IER5L, FTL, ZNF319, USB1, PTPN9, RPS8,
RPL5, HNRNPA1, CBX5, SF3B4, ACYP2, NUDT4B, BAZ2B, KMT2E, NAA25, NPM1, PPP1R9B, HINT1, EP300, HIF1A, TPRA1, HERC4, SMC4, HSPA8, DYRK1A, DISP3, SLC25A6, RND3, KLF7, CNOT3, SPATA9,
RHOBTB3, JUN, NR1H2, SELENOH, BAG3, TBCC, SPRY2, LMAN1, ANKRD52, NRIP1, ACSL3, DNAJA1, H2BC13, H2AC13, TRIM24, ELL, HNRNPM, H4C2, RDX, PCBP1, SACM1L, ZFHX3, ZCCHC3, TAF5, NFU1,
TPT1, YTHDC1, DDIT4, WDR82, GOLPH3, ZNF326, PPP3CC, UBA1, PMAIP1, HARBI1, GLUL, ATG13, HNRNPA0, NACA, MAP4K5, ATL1, TIA1, RPL37, DYNC1LI1, GPATCH8, PIK3CA, LARP4, AKIRIN2, TLE4, COX18,
PLXNA2, C6orf62, CEP350, U2AF2, DDX6, CDKN2C, ZC3H4, SOD1, RPL7A, NMI, MED22, FBXO11, ZC3H12C, RPS7, NAA16, MTRF1, CTNND1, H2BC7, H2AC7, SYPL1, RGL2, PPP4R3A, MYOF, SOCS3, SP3,
C1GALT1, CPEB2, ARIH1, NUCLEOLIN, SF3B1, HEXB, TPM1, DCAF5, CDT1, CUL3, E2F3, S100A6, KNTC1, FAM227B, DTWD1, ST7L, CAPZA1, SKP1, KHDC4, HOXB9, CDK16, HMGN2, EIF5, PCNA, NPC1,
KMT2D, PCK2, NRL, MAP2K2, HNRNPA2B1, PAICS, CRPPA, PPP2R5A, NECTIN3, BCL2L13, SRSF5, OCIAD1, RPL14, CTSB, HSPA9, EIF1B, DNAJC14, ADAMTS1, YTHDF3, EPHB2, CALR, ITM2B, NFX1, ING1, FAM120AOS,
FAM120A, TMEM138, CYB561A3, RPL27A, RAB10, NSRP1, HNRNPUL2, NFE2L2, DDX42, CCDC47, STK24, PEAK1, RNF7, RPL38, ATP9B, PNISR, PDLIM5, MADD, DRC9, RPS27A, MAP4K4, MACIR, CLHC1, TRIB1, SRF,
NARF, CNOT1, RFX3, ABL1, MARK3, OTUD7B, SERF2, PAIP2, ANO6, USP1, PWWP2A, DPF2, CAPN2, RPL32, CCN2, RAD23B, HMG20A, ZFYVE9, XRRA1, SPCS2, PIGO, SIRT1, SENP6, CAPN7, AKT2,
MPHOSPH10, MCEE, WDR1, UBP1, SPCS3, APLP2, PLPP3, ATP1B3, SERP1, KMT5B, FBXL14, EIF2A, CDKN1B, ZNF687, USP3, CFAP418, TCERG1, HCFC1, RPL23A, STK40, MTRNR2L10, CNN3, TGFBR3, NUFIP2, RPL31,
ESYT2, NUCKS1, RAC1, HSPA5, SEPHS1, PRDX1, GARS1, NKIRAS1, ECI2, EIF3A, ID3, FNDC3B, ELL2, TOP1, NBN, HDGFL3, ERCC6L2, BLTP3B, NUDT4, WDR33, WDFY2, TXNIP, FER, GART, SNX16,
CHD9, LEMD2, HIPK3, LEPROT, LEPR, ASPH, POLR3E, ZNF451, XPOT, KIAA1586, FAM20B, RPS6, H2BC9, TLK2, SEPTIN11, H1-10, SPEN, SKI, TNKS2, CBX4, ANKRD18B, WDR6, LMNB1, DMTF1, SNTB2,
WHAMM, RAB14, GSN, ATF6B, UBB, RBM12B, JUNB, SLC71A1, RBM12, OTP, CPNE1, DTD2, RPL35A, PPP1R12A, RPS27L, CTCF, AMACR, NCAPD2, ATP11B, ETS2, PHLDA1, DNAJB12, AHI1, CACYBP, EIF4EBP2,
AHR, TNKS, STMP1, RPS13, DIPK2A, VAPA, PRRC2C, DNAJB1, ADNP, NAMPT, XPO1, TRIP11, EIF4B, EIF3E, DGCR8, SHB, MRPL1, B2M, AEBP2, ADAM9, TNFRSF12A, MT2A, ANXA5, UBE2M, SARNP,
ORMDL2, DGCR2, RIC8A, BET1L, RACK1, ISOC2, XRN2, UGDH, SFT2D3, RORA, IST1, GALK2, NRF1, CETN3, ATP5MF-PTCD1, ATP5MF, ADAR, CLK1, RNF217, LOC389831, KCTD3, P4HA1, PSAT1, AGO2, PFN1
